detection of mechanical stimulus
Canis lupus familiaris, Gene Ontology annotations

The series of events by which a mechanical stimulus is received and converted into a molecular signal.

Identifier: GO:0050982
Parent terms: is a detection of external stimulus; is a detection of abiotic stimulus; is a response to mechanical stimulus
Child terms with annotated genes: detection of muscle stretch (3); detection of mechanical stimulus involved in sensory perception (14)
Aspect: biological process
Evidence codes: IBA biological aspect of ancestor; IEA electronic annotation

Genes annotated directly (3):
- PIEZO2 (piezo type mechanosensitive ion channel component 2): involved in, IBA
- PECAM1 (platelet and endothelial cell adhesion molecule 1): involved in, IEA
- PIEZO1 (piezo type mechanosensitive ion channel component 1): involved in, IBA

Genes annotated directly: involved in, IBA; IEA (5):
- PKD1L3 (polycystin 1 like 3, transient receptor potential channel interacting)
- PKD2 (polycystin 2, transient receptor potential cation channel)
- PKD2L1 (polycystin 2 like 1, transient receptor potential cation channel)
- PKD2L2 (polycystin 2 like 2, transient receptor potential cation channel)
- PKDREJ (polycystin family receptor for egg jelly)

Further genes annotated to more specific terms (17):
CAV3, CHRNA10, CSRP3, KCNA1, KCNQ1, KIT, LHFPL5, SCN10A, SCN11A, SCN1A, SCN9A, TCAP, TMC1, TMC2, TMEM87A, TRPA1, WHRN
